# Butethal

Organism: Homo sapiens
Source: Harmonizome dataset DrugBank Drug Targets
Set type: drug
Association: protein-drug associations by manual literature curation
Measurement: association by literature curation

Genes (10):
GABRA6, GRIK2, GABRA1, CHRNA4, GABRA5, GRIA2, CHRNA7, GABRA2, GABRA3, GABRA4

Link: http://www.drugbank.ca/drugs/DB01353
